Synthesis of epoxy (EET) and dihydroxyeicosatrienoic acids (DHET)
Homo sapiens, miEAA, miRPathDB Reactome mature

microRNAs (1):
hsa-miR-29a-3p
